Set: PMC7367617 F3
Species: Homo sapiens
Database: Enrichr library PFOCR Pathways 2023
Study: PMC7367617
Set type: genes read from a pathway figure of a published paper
Resource: https://pfocr.wikipathways.org/

Genes (14):
- CXCL1 (C-X-C motif chemokine ligand 1)
- CXCL2 (C-X-C motif chemokine ligand 2)
- CXCL3 (C-X-C motif chemokine ligand 3)
- FOS (Fos proto-oncogene, AP-1 transcription factor subunit)
- FOSB (FosB proto-oncogene, AP-1 transcription factor subunit)
- GADD45G (growth arrest and DNA damage inducible gamma)
- HBEGF (heparin binding EGF like growth factor)
- JUN (Jun proto-oncogene, AP-1 transcription factor subunit)
- JUNB (JunB proto-oncogene, AP-1 transcription factor subunit)
- JUND (JunD proto-oncogene, AP-1 transcription factor subunit)
- LTA (lymphotoxin alpha)
- MAPT (microtubule associated protein tau)
- SOCS3 (suppressor of cytokine signaling 3)
- TNF (tumor necrosis factor)
